Organism: Drosophila melanogaster
Source: Alliance of Genome Resources disease annotations
Evidence codes: IEA electronic annotation

Associated genes (4):
- sesB (stress-sensitive B): implicated via orthology, IEA based on SLC25A4 (Hsa)
- PolG1 (DNA polymerase gamma subunit 1): implicated via orthology, IEA based on MIP1 (Sce), POLG (Hsa)
- Ant2 (Adenine nucleotide translocase 2): implicated via orthology, IEA based on SLC25A4 (Hsa)
- mtDNA-helicase (mitochondrial DNA helicase): implicated via orthology, IEA based on TWNK (Hsa)

Further genes annotated to more specific terms (8):
RnrS rnh1 Top3alpha dnk Dna2 RnrL PolG2 TFAM

Disease: chronic progressive external ophthalmoplegia
A mitochondrial myopathy characterized by weakness of extraocular muscles, usually evident from bilateral ptosis and/or ophthalmoplegia, that has material basis in mitochondrial DNA deletions.
Identifier: DOID:12558
Synonyms: CPEO; Graefe's disease; Graefe disease; Mitochondrial Ocular Myopathy; ocular muscular dystrophy; Ocular Myopathy of Von Graefe Fuchs
Parent terms: is a ophthalmoplegia; is a mitochondrial myopathy
Child terms with annotated genes: autosomal dominant progressive external ophthalmoplegia with mitochondrial DNA deletions 2 (2); autosomal dominant progressive external ophthalmoplegia with mitochondrial DNA deletions 5 (2); autosomal dominant progressive external ophthalmoplegia with mitochondrial DNA deletions 6 (1); autosomal dominant progressive external ophthalmoplegia with mitochondrial DNA deletions 3 (1); autosomal dominant progressive external ophthalmoplegia 1 (1); autosomal dominant progressive external ophthalmoplegia with mitochondrial DNA deletions 4 (2); Kearns-Sayre syndrome (1); Progressive External Ophthalmoplegia with Mitochondrial DNA Deletions, Autosomal Recessive (5)
